# Other diseases of respiratory system, not elsewhere classified

Organism: Homo sapiens
Source: Enrichr library PheWeb 2019
Set type: genes mapped to variants associated with a trait
Resource: http://pheweb.sph.umich.edu/

Genes (26):
- AC022431.2
- ADARB2 (adenosine deaminase RNA specific B2 (inactive))
- ADCYAP1 (adenylate cyclase activating polypeptide 1)
- ANTXR2 (ANTXR cell adhesion molecule 2)
- ARRDC3 (arrestin domain containing 3)
- CRYBA4 (crystallin beta A4)
- CTNND2 (catenin delta 2)
- DSCR4 (Down syndrome critical region 4)
- FANCL (FA complementation group L)
- FGF9 (fibroblast growth factor 9)
- GPC5 (glypican 5)
- GPC6 (glypican 6)
- KLHL1 (kelch like family member 1)
- MBP (myelin basic protein)
- MCPH1 (microcephalin 1)
- MGMT (O-6-methylguanine-DNA methyltransferase)
- MTPN (myotrophin)
- NAGK (N-acetylglucosamine kinase)
- PCDH9 (protocadherin 9)
- PLXNA4 (plexin A4)
- SEMA6C (semaphorin 6C)
- SLC4A4 (solute carrier family 4 member 4)
- SNX13 (sorting nexin 13)
- SPOCK1 (SPARC (osteonectin), cwcv and kazal like domains proteoglycan 1)
- TBX4 (T-box transcription factor 4)
- THRB (thyroid hormone receptor beta)
